# Atm (ataxia telangiectasia mutated)

Organism: Mus musculus
Source: TransmiR v3, ChIP-seq

Level 1: binding at a predicted promoter (1):
mmu-mir-101c
